Leber congenital amaurosis
Homo sapiens, Enrichr library Rare Diseases AutoRIF ARCHS4 Predictions

Set type: genes associated with a disease
Resource: https://amp.pharm.mssm.edu/geneshot/

Genes (200):
CRX SFXN2 TMEM213 DRC9 FYB2 RSPH10B KIAA2012 RP11-15G8.1 EFCAB3 AKR1B15 TMEM232 SLC27A5 TMEM231 ODF2L DNAH7 MPV17L CCDC169 TIPE1 HNRNPA1P54 EYS ERVW-1 AC008072.1 DNAAF1 DNAL1 SANBR
CCDC60 RGPD5 FHAD1 IGFL4 GALR1 ZNF19 ARHGAP28 DNAH9 GNAT1 ASPA INTU AL023806.1 KIAA1328 RP11-749H20.3 HCAR1 BCO1 SPATA6L NCMAP TMEM212 TCTN1 CFAP97D1 FAM228B INO80C ASB3 RASEF
RILPL1 TTC34 CFAP69 AP002962.1 CC2D2A MEIOC ADAMTSL3 TOGARAM2 DNAH2 CSTPP1 EPB41L4A FBXO15 NWD1 PRDM7 PDE6A RP5-1000K24.2 CCDC157 USH2A LINC02898 DCDC1 LRRC74B CAPS2 ZNF621 SAG PCARE
RP11-10O17.1 ZNF471 EFCAB6 EPPIN TCTN2 TIGD1 ZNF670-ZNF695 CFAP221 FSIP2 CEP112 NXNL2 FAM47E CYB5R5 PCDHGA8 CLN5 POU5F2 GSTO2 TRIM73 RP11-536C10.3 CFAP206 OLA1P3 RSPH10B2 FRK CCDC125 AGBL2
GTF2IP7 RP11-153M7.3 CEP126 MTRFR LRTOMT TEX9 PKD1L2 RP11-124L9.2 IFT38 IFT22 MORN3 HTN3 GRM6 AK7 YWHAQP5 ACOT11 WTIP KCNV1 ZNF385C LHFPL5 GLIPR1L2 FAM221A CCDC150 SLC27A1 EFHC1
SHISA9 DNAI7 STPG1 PPIL6 AC156455.2 CHST6 PLEKHA5 OPRD1 WDR93 MIPOL1 AP4S1 MYCBPAP RBP3 TCF23 CCDC122 RP11-307A17.2 IMPG1 TPH2 C2orf81 HTN1 ATP9B SLC22A25 IMPG2 HYDIN SPAG16
FOXL2NB ZNF382 RGR GOLGA2P5 CCDC27 RPAP2 ZNF793 DRC8 SLC22A8 SPATA17 ZNF891 MCF2L2 DYNAP SPIRE2 GSG1 DNAH6 RP11-455G16.1 FER1L5 ABCA4 NOPCHAP1 DNAH12 RCVRN TPRXL CFAP74 HSD17B2
SRD5A1 CABP4 CCDC30 SLC14A2 XRCC2 ZC3H11D POTEC STK33 PCDHA4 PGM5P2 ZNF814 CCDC40 ZNF37A TEX35 EFCAB12 RLBP1 ZBTB8B CFAP92 FAM227A RHO ZNF713 MBD5 NPFFR1 SPEF2 ZDHHC15
